Organism: Homo sapiens
Source: Harmonizome dataset GeneRIF Biological Term Annotations
Set type: biological term
Association: gene-biological term associations from literature-supported statements describing functions of genes
Measurement: association by literature curation

Genes (8):
- ACHE (acetylcholinesterase (Yt blood group))
- PKD2 (polycystin 2, transient receptor potential cation channel)
- FGF8 (fibroblast growth factor 8)
- HSD17B10 (hydroxysteroid 17-beta dehydrogenase 10)
- ODAD2 (outer dynein arm docking complex subunit 2)
- MEGF8 (multiple EGF like domains 8)
- TTC8 (tetratricopeptide repeat domain 8)
- KIF3A (kinesin family member 3A)

Gene list: leftright
